laminin binding
Candidozyma auris, Gene Ontology annotations

Binding to a laminin, a major glycoprotein constituent of the basement membrane of cells.

Identifier: GO:0043236
Parent terms: is a protein binding; is a extracellular matrix binding
Aspect: molecular function
Evidence codes: IMP mutant phenotype

Genes annotated directly (1):
- ALS5: enables, IMP PMID:40595627
